# histone H3K4 trimethyltransferase activity

Organism: Xenopus laevis
Source: Gene Ontology annotations
Aspect: molecular function
Evidence codes: IEA electronic annotation

Catalysis of the reaction: L-lysyl4-[histone H3] + 3 S-adenosyl-L-methionine = 2 H+ + N6,N6-trimethyl-L-lysyl4-[histone H3] + 3 S-adenosyl-L-homocysteine. This reaction is the successive addition of three methyl groups to the unmethylated lysine residue at position 4 of histone H3, producing histone H3K4me3.

Genes annotated directly: enables, IEA (10):
- setd1b.S (SET domain containing 1B S homeolog)
- XB5904899.L (uncharacterized XB5904899 L homeolog)
- prdm2.S (PR domain containing 2, with ZNF domain S homeolog)
- smyd1.L (SET and MYND domain containing 1 L homeolog)
- nsd2.S (nuclear receptor binding SET domain protein 2 S homeolog)
- setd1a.L (SET domain containing 1A L homeolog)
- smyd2.S (SET and MYND domain containing 2 S homeolog)
- smyd2.L (SET and MYND domain containing 2 L homeolog)
- setd1b.L (SET domain containing 1B L homeolog)
- setd1a.S (SET domain containing 1A S homeolog)

Identifier: GO:0140999
Synonyms: histone H3K4 trimethylase activity; histone lysine N-trimethyltransferase activity (H3-K4 specific)
Parent terms: is a histone H3K4 methyltransferase activity
